# SUMO E3 ligases SUMOylate target proteins

Organism: Homo sapiens
Source: miEAA, miRPathDB Reactome mature

microRNAs (56):
hsa-let-7b-5p, hsa-miR-1203, hsa-miR-125b-1-3p, hsa-miR-125b-5p, hsa-miR-126-3p, hsa-miR-1263, hsa-miR-133a-5p, hsa-miR-133b, hsa-miR-138-5p, hsa-miR-140-5p, hsa-miR-149-5p, hsa-miR-155-5p, hsa-miR-15b-5p, hsa-miR-182-5p, hsa-miR-18a-3p, hsa-miR-18a-5p, hsa-miR-1911-5p, hsa-miR-193b-3p, hsa-miR-200b-3p, hsa-miR-200c-3p, hsa-miR-2054, hsa-miR-206, hsa-miR-21-5p, hsa-miR-218-5p, hsa-miR-22-3p,
hsa-miR-222-3p, hsa-miR-223-3p, hsa-miR-27a-3p, hsa-miR-296-3p, hsa-miR-29b-3p, hsa-miR-29c-5p, hsa-miR-30c-5p, hsa-miR-31-5p, hsa-miR-324-5p, hsa-miR-34a-3p, hsa-miR-34a-5p, hsa-miR-369-5p, hsa-miR-376a-2-5p, hsa-miR-376c-3p, hsa-miR-423-3p, hsa-miR-4536-5p, hsa-miR-4677-3p, hsa-miR-4697-3p, hsa-miR-4707-3p, hsa-miR-4797-5p, hsa-miR-5003-5p, hsa-miR-5007-5p, hsa-miR-505-5p, hsa-miR-5580-3p, hsa-miR-574-3p,
hsa-miR-615-3p, hsa-miR-6508-5p, hsa-miR-6757-5p, hsa-miR-708-5p, hsa-miR-8067, hsa-miR-92a-3p
